Organism: Macaca mulatta
Source: Gene Ontology annotations
Aspect: biological process
Evidence codes: IEA electronic annotation

Genes annotated directly (2):
- TGFB2 (transforming growth factor beta 2): involved in, IEA
- SPI1 (Spi-1 proto-oncogene): involved in, IEA

Further genes annotated to more specific terms (4):
- ACTA2 (actin alpha 2, smooth muscle)
- CD34 (CD34 molecule)
- NOTCH1 (notch receptor 1)
- OSR1 (odd-skipped related transcription factor 1)

GO term: pericyte cell differentiation
The process in which a relatively unspecialized cell acquires the specialized features of a pericyte cell.
Identifier: GO:1904238
Parent terms: is a cell differentiation
Child terms with annotated genes: mesangial cell differentiation (4)
